# PC(18:1(9Z)/14:0)

Organism: Homo sapiens
Source: Harmonizome dataset HMDB Metabolites of Enzymes
Set type: metabolite
Association: protein-metabolite associations by manual literature curation
Measurement: association by literature curation

Genes (77):
PLSCR3 PLA2G2A PNPLA6 PLA2G6 PLA2G10 LYPLA2 ATP8B3 ATP11C PCYT1B ATP8B2 BDH1 PLA2G12B PLA2G12A PLA2G4B ATP10B CEPT1 PITPNM2 PCTP PITPNM3 LRAT PLSCR1 ATP8B4 CLC PLTP ATP8A2
PLSCR4 ATP11A PITPNM1 PLA2G2F PEBP1 PITPNA ATP8A1 SCGB1A1 CHKA SGMS1 PLA2G4D LCAT PLA2G1B PLA2G4A ATP8B1 LPCAT2 PCYT1A PLA2G3 ATP10A PLA2G5 PEBP4 PLD1 PEMT CHPT1 PLA2G2E
PTDSS1 ATP9A PITPNB LPCAT1 PLD6 PLB1 SGMS2 LPCAT3 PLSCR2 PLA2G15 PLCD3 ABCB4 PLA2G2D PLSCR5 PLA2G4C ATP11B MOGAT2 PLA2G4E LYPLA1 ARFGAP1 APOA5 ATP10D PLA2G4F PLD3 PLD2
PLD4 PLA2G2C

Link: http://www.hmdb.ca/metabolites/HMDB08097
